GO term: 5'-3' DNA exonuclease activity
Species: Bos taurus
Database: Gene Ontology annotations
Description: Catalysis of the sequential cleavage of mononucleotides from a free 5' terminus of a DNA molecule.
Identifier: GO:0035312
Synonyms: 5'-3' exodeoxyribonuclease activity
Parent terms: is a 5'-3' exonuclease activity; is a DNA exonuclease activity, producing 5'-phosphomonoesters
Child terms with annotated genes: single-stranded DNA 5'-3' DNA exonuclease activity (2); double-stranded DNA 5'-3' DNA exonuclease activity (1)
Aspect: molecular function
Evidence codes: IBA biological aspect of ancestor; IEA electronic annotation; ISS sequence or structural similarity

Genes annotated directly (3):
- EXO1 (exonuclease 1): enables, IEA; IBA
- PLD3 (phospholipase D family member 3): enables, ISS; IEA
- PLD4 (phospholipase D family member 4): enables, IEA

Further genes annotated to more specific terms (1):
EXO5
